# Klippel-Feil syndrome 1

Organism: Rattus norvegicus
Source: Alliance of Genome Resources disease annotations
Evidence codes: IEA electronic annotation

A Klippel-Feil syndrome that has material basis in heterozygous mutation in the GDF6 gene on chromosome 8q22.

Associated genes (1):
- Gdf6 (growth differentiation factor 6): implicated via orthology, IEA based on GDF6 (Hsa)

Identifier: DOID:0080589
Synonyms: KFS1; Klippel-Feil syndrome 1, autosomal dominant; Klippel-Feil syndrome 1, dominant type
Parent terms: is a autosomal dominant disease; is a Klippel-Feil syndrome
